Organism: Xenopus laevis
Source: Gene Ontology annotations
Aspect: cellular component
Evidence codes: IEA electronic annotation; ISS sequence or structural similarity

Genes annotated directly (1):
- wipi2.L (WD repeat domain, phosphoinositide interacting 2 L homeolog): located in, ISS; IEA

Genes annotated directly: located in, IEA (13):
atg9a.S, atg12.S, ulk2.L, ulk1.L, atg2b.L, atg2b.S, wipi1.S, ulk1.S, atg5.L, atg9b.L, atg9a.L, atg2a.L, wipi1.L

GO term: phagophore assembly site membrane
A cellular membrane associated with the phagophore assembly site.
Identifier: GO:0034045
Synonyms: PAS membrane
Parent terms: is a membrane; part of phagophore assembly site
